Organism: Homo sapiens
Source: Probes & Drugs

Targets (6):
- CA2 (carbonic anhydrase 2): biochemical pActivity 6.38
- CA12 (carbonic anhydrase 12): biochemical pActivity 6.07
- CA1 (carbonic anhydrase 1): biochemical pActivity 6.08
- CA7 (carbonic anhydrase 7): biochemical pActivity 6.04
- CA14 (carbonic anhydrase 14): biochemical pActivity 6.11
- CA9 (carbonic anhydrase 9): biochemical pActivity 6.1

Compound: Isopropyl 3,4-dihydroxybenzoate
